Transcription factor: AFF4 (ALF transcription elongation factor 4) (part 1 of 4)
Species: Homo sapiens
Database: TFLink, small- and large-scale evidence

Targets (13863):
MARCHF7, DPEP2, PLCB2, PDE1C, TEX22, SECISBP2L, PKN3, ACAD8, CLDN1, KLHL21, MGAT2, MGME1, RBM48, ZYG11B, DUSP22, NRF1, SHISA2, PGBD3, POMT1, CALM2, BMP2, IGFBP6, ZCCHC9, CMTR1, THAP12,
PWWP2B, PLAA, IL1RAP, RPAP1, RGP1, MGAT1, YBX2, MEIG1, OXSR1, FZD6, TEAD3, KCTD21, IKZF5, TAX1BP3, ILDR2, ITGAX, CENPF, DNAJC12, WNT5A, TXNRD1, EIF3I, PRMT1, PRRG4, RCHY1, FRMD3,
TRAJ38, PHF2, MICU2, HYPK, SKAP1, ESRRB, KIAA0040, EXD1, TMEM65, ZFAND1, RPL41, LRPAP1, PTCD2, BAP18, EME1, CPE, HOXC9, DLX6, ATP5MK, NRP2, EVC2, C21orf58, FAM120C, STX18, FLYWCH1,
RPL7L1, GORASP1, HAX1, SLC16A10, ZNF324, TRIM68, NECAB1, SHPK, OLFML2A, PRDX3, DOCK7, GFI1, PAK2, TMC7, TWSG1, BICC1, SASH3, ZSWIM7, TINAGL1, PRAMEF20, C1orf50, PLCG1, NOPCHAP1, EDRF1, CAMLG,
STPG2, FHAD1, RPL23A, AOC3, TVP23C, STXBP2, SLC16A9, CALM3, HID1, PPP4R3B, IDH3A, MMD2, RAP1B, RAPGEF6, ELOC, CADM2, LIFR, CD276, DMRT3, PXDN, DENND5B, RPS25, SLC20A1, TMEM63C, LBHD1,
COPG1, KATNAL2, GSDMD, AHR, VPS35, ZKSCAN4, RTN4, PLAU, LRTOMT, SMIM19, ZXDB, ZNF853, ZNF84, TAFAZZIN, RPL4, CYP17A1, TNNI2, NEK6, KCTD3, UBTF, FYN, ARPP21, TRAF7, LGALS8, OR51S1,
PANO1, PNO1, WDR35, YES1, CCDC3, RPL5, ANO3, ANKRD49, SLC16A7, RIOX1, ZNF480, PHLDB2, CLTA, CTSC, DAB1, SMIM10L1, MRPL46, STK40, SLK, NOSIP, OSBPL5, RALGAPA2, DCP2, TMEM272, OTX1,
ZNF564, ZFPM2, TNFRSF1B, STON2, CTTNBP2, SMAD5, CRCP, SOD2, LARP7, TMEM182, GAMT, RHOB, CAMK1D, KCNJ5-AS1, ASPHD2, MRPL10, VAX1, DNAJC25, TMEM209, SH2D4B, PM20D1, TMPO, C6orf132, NAA15, C2orf15,
PNPLA2, SRP72, RNF144B, HAUS6, ANKH, DHRS12, CHCHD7, DRC12, FHIP1B, XPO1, SLC5A11, SAP30BP, P4HTM, RNF139, DPY19L3, MCCD1, HDGFL2, RAP1A, LOC102724594, GTSF1, MAP1S, ZCCHC24, ADIPOR1, LENG8, SAMM50,
CRTC3, PARP16, CEBPG, FOXD1, DMXL2, RAMP1, NPFF, ADD1, B4GALT7, ADCK5, LIPE, RUNDC3A, RPL13A, COMTD1, PPP1R8, LOC645967, C3orf80, RBM41, HERC4, ZBTB47, DISP2, CREG2, KCNK13, CASC3, TMOD2,
CCDC22, MAGOH, ZFAT, SYAP1, SSC4D, CEBPE, SMAD3, NAGLU, SRM, PDE6D, TAGLN, ENGASE, ZCCHC17, OXA1L, ABCB7, ALG8, HEBP2, MSLN, SH3GL2, AGK, ADRB1, SGSM3, ZBTB24, LHX4, IL17D,
YIPF3, DUSP15, LEKR1, SMARCA4, LPIN2, ZDHHC14, C10orf53, RPS2, PTTG1IP, NDUFS1, TCP11L2, IRAK1BP1, SLC25A24, FAM222A, TMEM179B, ZNF26, PIM1, CD24, TSLIG3C, QKI, WDR75, TUBA1B, ANXA3, XTBD1, CNTD1,
TNFAIP8, DLG4, TRMT112, CCP110, IMMP1L, FGFR3, KCMF1, ZNF213, ZNF692, NAA38, AP3M2, ENPP4, ATP6V1G1, ETV5, IGFL4, RILP, RP2, CAMK2B, CSKMT, LZTS1, CCDC138, CDC45, DENND2B, SV2B, SPOPL,
NAA50, TNNI3K, PAX9, EFCAB13, KASH5, SNRPB2, ZNF23, TMCO1, MMP19, MAP4K4, SIX3, TLL1, GMCL1, RAP2A, MDC1, DCAF6, PLRG1, PIAS3, LINS1, AGPS, GRM2, RHNO1, MORF4L2, HEY2, DCAF7,
DYNLRB2, SEMA6A, CCDC185, CTRL, SYNGAP1, CEP95, LYRM4, FBXL13, MRPL28, MED22, MTBP, IVD, BTC, ZFTRAF1, CASKIN1, SDCCAG8, SELENOK, CA11, COX7A2, TVP23B, PHTF2, DIO3, KPNA5, FAM117B, PTPRG,
FBXO41, NIM1K, VAC14, EMX1, PIGN, MIGA2, PLEKHG3, ZNF667, MAK16, MRPL33, S1PR4, DPY30, PSORS1C1, CYGB, HERC3, KCNN4, ETFB, INKA2, GBP5, TTLL13, TTC16, RPSA, ZNF513, DNPEP, POU6F1,
RAB8A, CISD1, CYB561, STX12, SLCO4C1, FNDC5, KIF3A, TSACC, LRRFIP1, TDRP, UVRAG, TBC1D24, GTF2F1, FBH1, CDK1, STX7, GAS2, NMRK1, EID2B, ANAPC5, AP1S1, SHROOM4, ANAPC15, ZNF816, CACNG7,
RELL2, S100A10, NPEPPS, FNDC3B, GNPTAB, MTG2, ZNF677, FAM219B, GNL2, RNMT, UBE2Z, TOP2A, EIF4H, RUVBL2, RBMS3, LITAFD, GPX4, ZNF441, PRKG1, CAPS2, DGAT2, CXorf58, MSANTD1, PRSS56, SLCO2A1,
NPL, SPRYD4, TRIM35, VPS52, UBAP1L, VIPAS39, AKAP7, FAM220A, C2orf72, CEP192, RPS8, PNPLA6, HACD2, PITHD1, FAM185A, NFIC, CCDC92, ITIH1, COX5A, PDIA5, NADK, EMC9, HRC, RNF144A, ARRB2,
POPDC3, TRUB1, MCCC1, IDH3B, ASNS, SKA3, PELI2, CCDC33, FAM187A, TBKBP1, RYK, DACT1, ASIC1, SMIM29, CREB3, FUS, ARSJ, MTRNR2L1, HEPACAM2, PLK1, LMLN, PRMT3, COX6C, COPS7B, POLR2K,
CDR2, DDX18, PMCH, L3HYPDH, TXLNA, EIF3M, CCDC106, SSBP3, GANAB, TUBD1, SLC25A6, VPS13A, FBXO2, ZMYM5, MIF, LRIG3, MET, PRKAR2B, PTDSS2, DENND5A, FSBP, ARMH1, TGFBR3L, FBXL16, FLYWCH2,
SPACA9, CYB561A3, DNAJC10, EIF3B, LCK, FOXI3, RPP25, PSRC1, FAM168A, DYRK1B, GPAT4, LRTM2, PBX4, SVEP1, ADGRF2P, PICK1, HDDC3, HSPD1, ANKRD31, HNRNPU, IZUMO1, DPM3, CYFIP2, ZBTB2, DXO,
EPHA5, POU5F1B, TCEAL9, NUSAP1, TCAF1, CHRNB4, NYAP2, RNF215, GSTCD, DNAAF19, EHHADH, GNAT1, TMEM38A, DDX28, MMS22L, MED26, LDAH, PDK3, LRRC59, PSKH1, FBXL17, ATP2A1, PKP4, FUT1, IGFBP3,
PAM, RECQL5, C19orf48P, ZNF649, PRDM11, IGLV2-14, CCNA2, ENTPD6, CFAP221, GNG7, NSUN4, STARD3NL, PDCL2, PYURF, BIRC2, FANCI, MIPOL1, H2AC25, NAPG, RPS15A, PDE12, IGLV11-55, LMBRD1, LRFN3, PCDH8,
SHE, TMEM59L, DAZAP1, CFAP43, C8orf58, SLC9A1, SEPTIN1, RBM8A, TMEM160, TRAJ16, GRIN2A, HSPA4L, PSMA1, KIF17, DOLK, C10orf67, IL15, FBXW7, MISFA, ZNF611, TSR1, FLNA, ABCA2, TGDS, RPS14,
SPAG8, SLC4A7, ZNF766, DRAP1, PIP5K1A, SHOC1, CBFA2T2, MYCL, PIGX, MAJIN, BUB1, PER1, HMGN1, ZNF844, ARB2A, ZNF627, NEDD9, ZFAND3, ZNF761, CERS1, GLS, PNP, GATD1, PIDD1, MCM3,
TSPYL1, TMEM106A, PCNX1, TSPAN7, MED16, GLT8D1, GPKOW, TDH, KANSL1L, SMIM13, ALKAL2, PCSK4, FLT1, MYD88, BBS7, USP54, ZNF574, NEUROD1, ST7L, SLC35B1, TLCD5, TBC1D20, KLHL20, FAM50A, RELA,
LOXL1, RNGTT, TMEM190, PPP1R36, LSM6, SRPRB, CCT7, C1QBP, ACSL5, MPZL1, GTF2B, ATP6V1B2, H2BC26, DBNDD2, VRK2, EBF4, RBP1, C9orf43, STT3A, ABCD3, IFT22, AK6, APBB2, ADCK1, KDM6B,
TMED3, SIRT1, LAMA5, PROS1, IL40, GSTK1, SNAI3, KPNA6, COL9A2, CTNNA1, RSPH14, LYST, VSTM2A, RECQL4, CD44, RNF185, AK8, S100A14, TARS2, RMC1, TLL2, MAF1, CIMAP1C, CSNK2B, TAS1R3,
TBC1D10C, IGSF22, DDI2, TPST1, GFRA1, POM121, PSMC6, TLE4, TFPT, TFG, NUP50, KLHL2, DRD1, CEP162, SULT1A1, PTPRN2, PITPNM2, C12orf76, SLC22A15, BCL2L11, OSCAR, PRKAR1A, TLNRD1, APOBEC3F, SOX18,
PROC, OPA1, ZNF835, CHRM1, SLC45A4, GSN, MAP4K1, SLC49A3, ZNF17, TRAJ17, GTF3A, ENTR1, RANBP6, TMEM222, DGKD, OGFOD2, POMK, NKX6-1, NLGN2, DDX6, TLK1, CPZ, SLC66A1, SRGAP3, PGAP3,
ZNF70, RILPL2, CHKB, EPHA3, ZNF236, GPM6B, RPL34, BAZ2B, MACO1, INPP4B, CYP4F22, H2AC6, C6orf62, CWF19L2, USF3, ENY2, ESR2, CARF, REEP2, NRBP2, SNX17, SKAP2, EPG5, UPF3B, PCBP2,
BUB3, RFXAP, TMEM263, TMEM115, ANKRD40, CCDC59, ARID3A, CCSAP, DCUN1D4, SOX10, POLE2, TNFSF10, DENND2D, CTH, MTM1, AMPD3, TIGD4, ASF1A, FAM178B, SLC49A4, TAF8, PKDCC, CD8A, SMCR8, ROBO1,
SGO2, PKD1, REX1BD, ARHGAP40, PHC2, NIPAL2, SARS1, IRF2BPL, ZNF182, IGFALS, CCNF, NELFE, VPS16, HOXC11, DPH7, MCC, EIF4E2, TKFC, TBXAS1, VKORC1, RPN2, TOMM6, NOAZFP, PDE3A, ZNF471,
SMIM14, METTL9, NOP53, YTHDF2, FOXM1, ZC3H7B, TZMP1, SRD5A1, CACUL1, SETBP1, ZBBX, ZNF699, EPS8L2, SAMTOR, ALG9, STAT5A, FNDC3A, TESC, PHF20, MTHFD1, PRND, LSM3, CSRNP2, EVI5, CHST9,
UFL1, PCNP, UBE2D3, FZR1, DMPK, PLEKHO1, NXPH2, HMGA1, ZNF792, ZCCHC13, TMEM169, CRYM, SLIT3, CLIC4, MAN1A2, SDHAF1, OTUD6B, TSHZ2, WDR45B, VGF, IHO1, BUD13, ICA1, VPS9D1, SLC22A3,
NR5A1, TIMELESS, TNFRSF8, SUSD4, DYRK1A, ALKAL1, MPDZ, POLR2D, DPF2, SMYD3, SNUPN, SLX9, POLR3GL, RALBP1, LONRF1, RHOBTB2, FTCDNL1, NLRC5, CAMTA2, SLC8B1, CHAC1, CDKN1A, WDR7, AFG3L2, MRPS15,
PLAC8, FANCG, PMM2, MTREX, PJA2, SCGB2B2, PIR, OAF, TMEM14A, KPNA1, TMEM129, YDJC, TRMT10A, SND1, TXNDC17, GPD1L, IGFLR1, DNAJC17, DDN, KRT13, MRAP, CERS6, ADSS2, ADGRG3, INTS12,
PTP4A1, POP7, GBX1, FDPS, KREMEN2, SNX32, ARFGAP3, PRXL2A, NPR2, MS4A6A, CHAT, GATAD2A, MBTPS2, NUAK2, THEM6, DYNC1H1, GSR, ADNP, NEMF, MAP2, FAM3A, DNAJC16, CBX6, TRMT9B, DCPH1,
MPDU1, PECR, PRPF39, FYTTD1, ATP1A3, NUP133, KBTBD4, SPEG, ING5, BDKRB2, TPST2, GPR183, RAB3GAP2, UTP11, TENT5A, GNA12, MFF, CAMKMT, TRIM38, FHOD1, CDC37L1, IGFBP1, MDGA1, SPHK2, PODXL2,
WNT16, ACER3, NCKAP5L, HARS2, NEO1, DGKI, SBDS, TMEM51, SYBU, RPTOR, COP1, VPS11, FASTKD2, TMEM140, YIPF4, IDS, REXO5, RGMB, GAR1, SRPK1, NRIP1, UTP23, SFRP4, FRZB, TRAJ32,
AP3M1, ELK1, PDIA3, PRRG1, FAM47E, PGBD1, CEBPB, FBXO6, DYNC1LI2, SPIRE1, CHAF1A, IRF2BP2, AMMECR1L, MLLT1, PIGF, CD274, SUPT20H, RDH13, SLC16A1, AFAP1L1, ATP7B, MBOAT2, RNF227, RTL8B, NSUN2,
KCNK4, CHMP5, SEMA7A, MBD6, AP2M1, HNF4G, NCOA1, KCNK2, DCUN1D1, VANGL1, U2SURP, PELP1, CILK1, POLD4, EFCAB12, DPP8, LTBP1, FBXW9, ABHD17B, RAB40C, PAM16, TRAJ12, DNAH11, TMEM37, AGBL2,
BMP2K, MTHFSD, RNF7, PROB1, EPHX2, CFAP298, AQP4, SNTB1, SYCE3, MDFI, EHBP1, NGLY1, FGF5, FYRD1, CES5A, GSX2, FANK1, ADCY7, ZNF740, ALKBH6, DMWD, PAWR, NELFB, INHBA, SEMA3G,
PLEKHA8, ACTL6B, USP32, GSTP1, MINDY1, CYP2D6, TTC23, STAT5B, KCNQ4, TMEM243, CDK6, DDX19A, PLEKHA2, TM6SF2, VCF1, CD320, GNG3, TRIP10, TM9SF3, SF3B6, NOXO1, MICALL1, SLC2A3, RCAN1, AFF4,
TCF7L1, MSMO1, RBM17, CRISPLD2, ING4, CCDC171, COL18A1, ACAA1, FOXO3, DHX36, HSPB1, CHD6, STAP2, BAIAP3, IL20, PTPRD, OGFOD1, SLC29A2, ATP8B4, ATXN3, FES, DISP3, ZNF644, CMTM8, SPOCK2,
DNAH7, ARHGAP32, CDC5L, NTNG1, LIPT1, AR, SON, ADCY9, SYNJ2BP, PSMD12, MAP2K5, CSTB, GMPR, SP8, DHRSX, RHOG, RAB27B, INSL4, NTRK1, SLC25A36, MFSD11, BAG4, GRAMD2B, SS18, ZNF578,
CEP170B, MITD1, PIM2, REST, RABIF, FNDC8, FGFR4, VPS33B, PUS7L, TRIM13, SSH3, WDR36, NSUN5, METTL14, INAFM1, BRAT1, STXBP5L, CYP26B1, TTC17, RRAGD, CATSPERB, METTL2A, ESRRA, UBE2V2, MRPL35,
PHF1, TTC5, WTIP, ATP13A3, ADSL, RNF168, DCXR, TESK1, TRAJ31, SPATA13, ZNF701, RNF182, PIBF1, AGAP2, PDIA4, CMSS1, LIPH, EED, GINS3, KIF20B, STX16, JOSD1, KIF5B, PRORP, MEN1,
C5orf22, COL9A1, FDXR, ANK1, LTAP1, AMBRA1, TM2D3, GTPBP2, NSMCE1, SMAD1, KCNN2, ZNF202, CGB7, MCF2L, APH1A, KCNAB2, TRAJ27, MED12L, IRS4, DNAAF3, NIPAL1, MYO10, TBL1XR1, LYSMD2, PSMB4,
KLK4, CCDC136, LRP1, ZNF672, ITPR2, PFDN5, RRN3, MYOM3, CPLANE2, PCDHAC1, ESAM, AKAP11, ZNF233, ME3, MST1R, MND1, MFAP3, PTH2, DHX58, CCDC25, R3HDM2, NOP10, MBNL3, CYP27C1, C10orf90,
HSF4, KALRN, ZBTB34, ANP32E, DDX4, SPRED2, PDE3B, PKIB, PRPF6, TRBV6-2, MID1, RRBP1, NPM3, B3GALT6, DOK3, LATS1, AIP, MED11, HMMR, PSME3IP1, DLG2, ELOVL2, ARFGEF2, CCNK, CLPTM1L,
EEF1A2, GEN1, BRAP, MKI67, MIB1, PGD, PPP1R12C, OPRM1, ZBTB44, EOLA2, TAF12, SNX21, SKIC3, RAET1G, WDR90, MAP7D2, MON2, KMT2C, ATP5F1E, IRS2, ADORA2A, FLII, AURKB, TICRR, TNFAIP2,
INSIG2, PBLD, ZNF414, ZNF746, TWNK, IRX3, HPSE2, TMEM184C, CARD19, TOP1, C1QTNF5, FADS3, MIB2, TRMT44, S100A8, ZNF395, PIGZ, ZKSCAN5, PIGW, GCNA, SLC9A6, EXOC3L4, CD163L1, PDZD4, CCDC191,
PLGRKT, NIPSNAP3A, COPZ1, NDUFAF8, TDG, ZRSR2, SLC12A2, IFT74, CTCF, ARL16, SFN, PARP10, TLDC2, MACROH2A2, IFT57, CITED4, DYNLT4, PFKFB1, RPRD2, DEAF1, ATG4A, TROAP, CEP55, CTBP1, CASKIN2,
OSGEP, BBS2, PCK2, BORCS7-ASMT, RIOK1, CCT4, TANK, TKT, EIF4G2, SFSWAP, ATP5F1B, PKP1, ARFGAP1, ROCK2, VMA22, LZTS2, HCAR2, ALK, GRAP2, GJA3, HOXC4, CCDC177, CUL5, LIPT2, SFXN1,
ZNF467, CDC34, LAMC3, PQBP1, ELFN2, PPAT, TRUB2, RMDN3, HTT, PCNT, TENT4B, ARMC5, DAZAP2, SLF2, TRIM61, IQGAP3, PYROXD2, IGLV9-49, CD58, ART5, AP1S2, TAF7, PPP1R14D, ABCF3, FMO4,
L2HGDH, OLFM3, ARSB, ZNF765, DIRAS2, TEX14, TMEM47, SRGAP2, SUGCT, PAG1, SNAPC5, FAM177A1, PHACTR3, KLC4, FKRP, REM2, CERCAM, ERCC1, COIL, SGSM2, TRAV5, ARHGEF37, SF1, MPRIP, GLUD2,
FAM117A, RALA, RPL36A-HNRNPH2, SPCS1, BRD3, NDOR1, ZNF57, ATP4A, INHBB, NIFK, CDS1, RAP2C, CLDN23, ZBTB26, LRBA, MROH1, IFT56, DUSP8, NUBP1, HES7, PROCR, TUSC3, LAD1, RTF2, ZNF367,
RAD21L1, HIVEP3, ZNF780B, GIGYF1, SEMA3B, TSLIG2, NAF1, MT-ND4, BTK, RAB3A, POU6F2, NEMP2, PELO, SIK2, LRRC37B, DHX8, DENR, CEP57L1, SOX6, ATP8B3, CMYA5, NKX6-2, MKRN3, ABCB8, USP39,
MICOS13, GREM2, TIPARP, MRPS18A, RASSF1, ATP23, FERMT2, SCN5A, PFKFB4, ESRP1, MAST2, TLX1, PKIA, ARRDC2, SYK, RPE, RCAN2, PBRM1, TNFSF13, ZNF717, EFEMP2, FAM228B, TBC1D2, TCN2, SPATA32,
GTF2H3, CCDC146, ADAMTS1, PTHLH, CENPV, CLEC12B, WBP1, CCDC9B, E2F3, ABCA1, AACS, CITED2, CLDN9, HOXA7, SLC14A2, PPOX, DUSP10, ARSD, GPR137B, SKIL, COX7A2L, ABHD5, SDHB, TTI2, SYNRG,
SLC22A5, MAK, B3GLCT, NHSL1, HMCN2, POPDC1, ELMOD1, TMEM117, ZNF83, FAABTP, ABCD4, GDPGP1, CXCL2, RET, FPGS, HCFC1R1, EIF4EBP2, ANAPC2, DDX60L, GTF3C6, MBD2, KCTD9, NME9, FKBP9, APOBEC3H,
DOCK2, WDR27, DUS1L, PRPF38B, USP40, NDRG1, RBBP9, SPINT2, PUM1, DNM2, NPC1, CCDC34, RNF216, LRRC23, CARMIL3, MICAL3, ZNF607, EIF5A2, FUNDC1, DYNC1I1, CDC42SE2, PTK7, TRMT6, HAUS8, HOXC5,
EVA1A, COPA, METTL6, PRRC2B, SEZ6, ATP6V1G2-DDX39B, ANKRD63, COL4A2, KMT2D, SUPT7L, KCTD18, SGPL1, KIAA0753, TCP1, TMEM101, KDM4D, TIMM17A, HIPK3, SRPK2, ZNF707, EPO, RWDD3, SLC26A10P, NUTM1, EEF1E1-BLOC1S5,
ECPAS, RBBP6, RANBP3, ERICH1, NFE2L2, JAK2, MCF2L2, DPH1, NEIL3, PPP2R2D, NSMAF, PCSK2, DCAF15, IRX6, CLEC19A, MFHAS1, PIERCE2, RCC1, CDC42EP3, TRIP4, SSBP1, FOXP4, EXO1, CABCOCO1, MAPK13,
VHL, CCT3, SNRPE, GALNT9, LMF1, WFIKKN1, RPS27, HYAL2, BOLA3, LLGL2, SACK1D, FHL2, ZNF544, TRIM39, CHURC1-FNTB, STN1, ZNF507, ZNF394, FDXACB1, NCALD, SSH1, GDPD1, RAB5B, ILF3, CACNA1I,
FGFRL1, TMUB1, TRAV19, PURB, WASHC3, PRAF2, CAV2, LPCAT1, HOXB3, HCST, LSMEM2, ERCC4, CEP83, SAMD5, SRF, FAHD1, PCMTD2, AKR1A1, RFPL2, RIBC1, FAM161B, RAB9A, POLH, GLDC, KCTD5,
ZNF473, HNRNPK, TGFB3, PARPBP, PPM1G, LRRC75B, NEDD4, RAP2B, CKM, SC5D, NOC2L, SNRPD3, COX19, UBAC2, PTPRF, SLC68A1, GABPA, THAP7, BMP8B, DCUN1D2, PVALB, TRABD, XG, SECISBP2, CRY2,
RAD52, RAB15, RBM28, SMARCC1, ATP6V0B, PTGER4, JADE2, PRKCSH, RBIS, CTDSPL2, SLC2A10, SDK1, CARD8, CKB, LRRC3C, KCNJ6, LPCAT2, SPATA20, CYB561D2, ZNF597, NDUFB10, SOST, EPX, ARAF, TMBIM1,
ALMS1, SMARCD2, ANP32B, EPHB3, SMARCA5, COG6, ZNF165, CCDC38, MTMR9, WASHC4, EPHA8, PALM3, RAB3GAP1, ZSCAN26, ITGA6, ST6GALNAC5, FBXL19, APBA3, GCNT2, CNTN1, TMT1B, ZNF804A, EXOSC2, NXPE3, RNF167,
CDYL, KRTCAP2, RHBDD3, ISY1, RAD1, TMEM109, UMPS, DAD1, GLP2R, ATCAY, PRDX5, IL7R, SLC30A1, PSMB2, VWA1, TMEM68, PPM1D, TEX12, ZNF141, SRRT, AUH, SYT12, MFSD2A, EP400P1, UBXN2A,
SYNGR2, APEH, MAP3K14, CBL, SFT2D1, EVPL, TPD52, RPL21, ARPIN, ZFP69B, MKLN1, SAV1, AJM1, WDR76, KIF21A, RTL10, RAVER1, KIFC3, RHOA, KCNG3, PXYLP1, EXOC3, NXN, GOLIM4, PRRT3,
GPR161, CMIP, CDC25A, FRYL, ERRFI1, SLC36A1, MRPS17, TFAP4, CAB39L, RPL37A, GCNT1, RBBP8, ZNF830, MRPL45, ZFP91, YJU2, HPS1, NDUFA12, COL19A1, NFYB, ZNF511, RRM1, ZNF586, AGBL1, BBC3,
WNT10B, ASB6, TFEB, CCT2, RALYL, BCL6, ETV4, GLT8D2, PHKB, C11orf24, NABP1, ITGB1, TAB1, ASB4, FH, ATP2B2, CSRNP1, OPA3, DNMT1, POMP, CCT6B, PHLDB1, TACC1, ATOSB, ZWILCH,
ANKRD17, SFR1, AMDHD2, TADA1, TP53I13, TMEM237, HACL1, HMGCS1, SLC7A6OS, ATG4B, MRTO4, SRXN1, APC, ABRAXAS1, C1D, TTC9C, SGPP1, GJD3, DDX3X, CYSRT1, MGST3, SNRPB, MORN3, AMOTL1, SLC25A27,
ATP6V0E1, SOCS2, SLC67A2, SIDT2, PUS3, ERAP2, TUBB3, RNF19A, MYL12B, ACHE, CALCB, COA1, MOCOS, MRPL54, NKTR, VTI1A, ZNF800, MRRF, BCL7C, LMOD1, PSTPIP2, NENF, D2HGDH, ATP5PO, THOC1,
PREX1, CHD7, KBTBD7, GVQW3, SHOC2, ICAM1, RTL8A, SLC25A5, TATDN3, MIS18BP1, ZNF568, SCLT1, DMRT2, BRD7, TYW1, TOX, C12orf57, OLFML3, MRPL13, BCL2L2, PLAG1, CHAC2, C1orf146, KCTD12, IL6ST,
TARS3, TMEM102, ZSCAN10, ATF1, ZFYVE16, PCSK7, RAB43, UBE2G1, SH3BP5L, PAF1, CD99, ITPKC, CEP164, C22orf39, CORO7, PTGR2, OPHN1, LAMA4, C1QTNF1, SUN2, FAM120A2P, ZHX2, ZNF25, ZMYND19, BCAT2,
RIN3, SMIM12, KLHL9, F3, HYI, MOAP1, NFKBIE, ASB9, FBL, ETV2, GDF7, SYS1, UTP4, SOCS1, WDR19, SOAT1, SMDT1, NPHS2, SNAP23, KCTD10, HADHB, DISC1, SETX, CTTN, NFASC,
POLR3K, GPATCH2, FKBP14, AKIRIN2, ITGAL, MAP3K7, PSMG2, DLD, ZRANB3, MTCL1, C12orf60, BTNL9, STMN1, LPIN1, RERE, CLGN, C4orf33, SF3A3, INPP5E, ASTN1, SLC4A8, OSCP1, UQCC5, MRPS18B, TIMM22,
MGAT5, CTBS, MFSD6L, INPP5A, CLPSL2, ZNF282, VAMP8, RARA, GPALPP1, NRM, LTN1, C2CD5, NCAPD3, SEMA5B, LYRM1, TRAV8-3, NAIF1, ZNF318, STAM2, RSRP1, BMPR2, RSAD1, TMEM35B, PPP3CB, SLC35F2,
MED23, UTP18, ST8SIA6, ZNF74, GATM, SLC5A10, SKIDA1, SREK1, ARL10, PLD6, SLC38A1, CHAF1B, H2BC9, VCL, RAD51AP2, POC5, RPL28, SUSD1, ZNHIT3, MYEOV, AOPEP, DNER, COX16, UFSP1, SNRPA,
GALNT4, CD200, ALX4, CCAR1, ARL6IP6, ASCC1, EYA2, COX7B, DRC3, SCRT2, ARHGAP33, RNF207, SLC35A2, HMCN1, IP6K2, ALDH2, CNIH3, IER5L, STARD9, PRXL2B, PRMT2, PRICKLE1, CDCA3, MROH7, PDS5A,
TAMALIN, LGALS3, TMEM214, KEAP1, SHD, EFNB1, LRRC42, EEF1AKMT2, COQ7, DNTTIP1, ATP6V1D, PPP5D1P, CUL7, COL1A1, C11orf98, TRNT1, CYCS, NCOA3, ARL8B, AZIN1, DYNLT2B, PPP2R3C, ZNF496, PDZD8, C11orf71,
HROB, RELT, KCTD13, SLFN12L, GDF11, CNOT2, URB1, CDC42BPB, HECTD4, KCNK1, BEST1, SECTM1, SHANK1, TRAPPC12, EGFR, ZNF510, ZNF570, TEX2, SIRT3, GREM1, ZUP1, BAMBI, PISD, BBOF1, SLC48A1,
TRA2A, MYO6, SPTSSA, FXN, PHLDA3, KHDC4, RGS14, ATP1B1, MKNK1, KIAA1586, SSH2, ZNF670, H2AC18, CEBPZ, TENT5B, GIPC3, PTGES3, UBXN2B, TEF, LHFPL4, PIGP, CLCN7, SIRT7, DSTN, FANCA,
COX4I1, PSMD7, PLXNA2, EIF4A1, PIGY, NECAP1, MAP2K2, AQR, MEGF8, SLC26A5, CCDC174, EEPD1, RASGRF2, PHF21A, MPZL3, RAG1, TALDO1, SHMT1, RO60, SMC3, CTTNBP2NL, CNNM1, PSMB6, TBC1D10A, CHMP4C,
SH3BP2, FHIP2A, LY96, ANKRD26, MMP23B, ADAM9, HMSD, GRIA2, ERCC2, EMC7, LHFPL6, TPP2, INAVA, NFKBIB, TMEM158, ABTB2, ZNF12, RABL2A, DKFZp434P228, ICE2, FOXN4, PLXDC1, HSPH1, PTPN14, PGP,
ASXL1, KLHL7, FPGT, UXS1, ALG1, SPTSSB, NUFIP2, TAS2R14, ZNF518A, LRRC4, TCP11, ZBTB10, LMX1B, YARS1, MED10, PMS2, CENPM, DOCK8, PLEKHB2, CCNDBP1, SLC25A33, CTNND1, AMZ2, PDIA6, LOC402624,
IL19, ACO1, ZNF75A, SH2D3C, APOO, TLCD1, MUC1, RPL3L, BMPER, TRMT2A, USH1G, RNF225, ZNF606, TMEM220, IQANK1, TANC1, METRNL, SETD1B, CABP2, MGARP, MED12, XKR5, CDC6, ZNF587B, RWDD2A,
ZNF836, EVI5L, GUK1, SPARC, EGR4, CFAP91, RGS3, ZFP64, RASL10A, SNX14, GAS2L3, TBC1D9, SIGIRR, NEURL1, MIS12, MRPS23, RNF4, JUP, CISD2, PRRG2, YWHAQ, RESF1, PLAC9, SLC30A6, AEN,
SLC27A6, ZNF384, RPUSD2, POLR3G, WIZ, ERG28, TIMM29, MRPS10, NACAD, DERL3, SIRPB1, DSCC1, PSD2, FDX2, RHOF, AAR2, SRP54, CCDC66, LAPTM4B, RUFY1, PDHA1, HK1, LANCL2, BEGAIN, FKBP2,
RSU1, ADGRE5, CHST6, KLRC4-KLRK1, HSD17B4, LGR4, PGK1, ODAD1, NME1, ANAPC1, C22orf15, UNC93B1, MAPT, ETFRF1, HSPA14, FAM20B, HCFC2, CLASRP, CLVS2, MPC2, ACVRL1, NOS3, FAM168B, ZFP14, NCOA7,
NDUFAF3, CFAP52, MPC1, TMOD3, TRIP12, SF3B3, SLC39A8, ARHGEF39, SLC12A9, HNRNPF, EPM2A, PTDSS1, CPQ, NUF2, ATP5MC2, MOGS, STAG1, MLF2, TMEM52B, MBD5, DCUN1D3, SHOX2, ABHD14B, FAM53C, LCORL,
UBAC1, IRF9, ANGEL1, GINS4, KYNU, PTRHD1, TMA16, FMC1, ZNF791, DCLK2, RAD9A, GALNT16, ETV3, MYL6B, FEN1, CXXC1, COMMD5, ADCY6, LRRC8B, CDK20, TEX54, SLC7A7, KCNQ1, SPATA12, NIPSNAP2,
ENTREP2, PWWP2A, SLC27A4, ENO4, IGSF21, RPS28, HERC1, PLCB1, POLK, RFC1, MICAL2, NUDT1, CPTP, DAGLB, FABP5, MSX2, CCNJL, PSMD11, CDKN2C, THG1L, VAMP3, PDGFA, WHRN, ZMYM3, IGF1R,
CEP63, FGF13, GMFB, CREM, SYN3, H2BC17, EIF2AK1, ZNF273, ARPC1B, STX8, TRNP1, WHAMM, ARHGEF16, EEIG2, CENPP, NEMP1, ZNF555, NOA1, EAF1, ZNF774, PPP1R27, ACOT13, IFFO2, RHPN1, WDR43,
PTPN9, CACNA1S, PCOLCE, DBF4, MAZ, SETD7, XPC, ZBTB20, ZNF324B, CRYZ, DOC2A, CD80, HYAL3, CORO1A, COA8, MAB21L3, LHPP, AP3S1, NUP42, ZNF428, GPR39, MAFF, SLC2A12, MOGAT3, CD74,
MRPL57, EFS, RPEL1, UBE2R2, ZNF436, HJV, ZNF285, ZNF846, SLC35G1, CD27, DLAT, CCSER1, LIN28A, PRAC1, TOGARAM1, EIF2AK2, GNAI1, LRIF1, VEGFC, NOTUM, GAL, TOR2A, PMS1, PCSK5, UBE2V1,
ISCA1, MPND, ZNF425, TMEM230, CFAP107, FGF8, INSIG1, CLPB, CADPS, SBNO1, KIAA0319, TECPR1, GOLT1B, DNA2, MLYCD, SMCO4, ARID1A, EML1, PLEKHH1, MTRF1, ZNF605, TM4SF4, C9, NMU, RNF220,
AKAP6, DNAJC1, DMAC2L, ABTB3, C22orf46P, SYT7, XRRA1, SH3GL3, LNPK, SEMA6D, RPGRIP1L, RPRML, SERPINI1, ZNF653, ACSL3, ZNF14, ASNSD1, EP300, CAMK2G, METTL15, AVPI1, KRT10, CLIP2, FGF4, FSTL5,
NINL, MAPDA, FAT1, EXOC4, AGPAT2, NOL4, TTYH3, TAF3, OSER1, LUC7L3, CRNKL1, UPP1, AKAP1, SIAH1, SLC46A1, ACTR5, LRRC25, LIMK1, JAM3, EML6, WBP2NL, UBXN6, ZNRF2, MKRN1, CBLL1,
PNKP, ATP6V0D1, ZBTB5, TREX1, SLC60A2, PABPC4, GBA2, STEAP4, CCDC141, P4HA1, IGFBP7, CPOX, RPL22, MGA, CFAP58, TESPA1, MIDEAS, DCAF17, MAP7D3, DYNLT1, RPS13, FLOT1, MTTP, AP2A1, AZI2,
COMMD9, TUT7, SIM2, EID1, ALPL, MYB, DCPS, GADD45G, ERC2, ICMT, NDUFAF2, AKAP17A, ZNF562, KLHL28, IQUB, JPT2, RRP1B, NUDT16L1, XPA, ALDH1L2, BARX1, DCTN1, JRKL, SLC2A5, STAP1,
TEX28, DNLZ, STOM, H2BC15, GSTM4, PRMT7, ENO3, ARFIP1, TFB2M, FOXK1, BABAM2, GSTO2, PDS5B, LBX1, FAS, DPM1, MPLKIP, ROGDI, LIMS2, POLR2I, TRHDE, CCDC14, HMX2, RPS6KA2, ADRA2A,
MPPE1, N4BP2L1, CCDC175, PXN, FUBP3, SYNE1, ACSS2, RNF38, TIMP1, MIEF1, ALDH7A1, SLC19A1, DSTYK, FSTL3, S1PR1, CDT1, DLGAP2, UBQLN1, ADGRL1, INF2, ELP6, POLG, TUBA1C, XPO4, CD46,
RPA2, SS18L1, NETO1, CDH3, HMGN5, KIF18A, CASP14, SLFN13, TRAJ1, YLPM1, TSNARE1, SUMO1, CDC16, NAE1, RNPEP, GALK1, ZNF250, PLEKHH3, KDELR2, TLR5, EMC10, RINT1, CFAP96, ELOVL5, MXD3,
TRAJ40, NTS, MEF2A, SATB1, DNAAF8, TMEM192, PLAGL2, TCTN3, DNAJC11, CASTOR3P, TMEM260, HP1BP3, MECOM, POLM, TRAJ42, CTC1, SPRYD3, NT5E, UQCR10, PNPO, CIZ1, COA3, RPGR, DPP3, UBAP2,
C20orf96, MED20, NAPB, PIP4P2, GPD2, CFAP90, XRCC3, UBE2D4, MACROD2, MLNR, ABHD14A-ACY1, FCRL6, UBP1, ZMYND15, HIF1A, TM9SF1, ACO2, CWC25, VPS29, MAP3K8, PPP1R14C, DNAH2, TMEM205, NNMT, STX2,
PURA, ATM, CDC40, ACTA1, PLSCR4, PANX1, ARF1, RBM10, XKR6, PLCD1, ZNF143, ARL3, TRAJ19, DNAAF1, COPB1, GPAA1, SUMF1, MAT2A, FGF12, GLTPD2, PPFIA2, GPHA2, ZNF2, TPR, KLHL29,
DEMA1, LOC102723971, ACTN4, SLC60A1, PROSER1, HOXB9, ST3GAL4, HOOK2, AVL9, CCZ1B, NEK8, POU2F2, TRAPPC2L, TRAPPC11, ATAD1, DNAJC21, FASTKD4, VSIG10, ZNF140, PTF1A, ANKRD50, MTA1, ULK3, TACR1, SRSF5,
PIGA, SHC1, PTPRH, ZSWIM1, SIAH2, BRD2, SPTBN1, GPRC5C, TNRC18, MYO3A, TUBG1, ESRRG, CHRNA9, PRR34, CLDN6, TBX1, PPP4R4, MUCL3, TRERF1, SLCO4A1, MBD3, IL32, ANKRA2, FBXW8, G3BP1,
FCSK, TUFT1, LRRC71, MTMR14, PML, SNX30, MDH2, KY, CEP44, AHNAK, RRAGC, TPRKB, ARNT, VPS37C, INPP5F, PIPOX, CNTROB, FNBP4, ELMO3, SUGT1, TRAT1, SSC5D, CALCOCO1, KIAA1549, PCBP1,
ODAD4, CASD1, LRRC2, GNG11, PDIK1L, ZNF683, MTG1, RUFY4, SEMA3D, DCTN6, CASP4, PRPS1, ZNF326, ZNF566, ARSK, SEMA3C, TIPE3, INTS9, C20orf204, SDSL, HCFC1, FBLN5, DHRS7, ZNF711, ING2,
ZNF557, GNPDA1, GPRC5A, DHCR7, SEC62, WEE1, LDHB, MTMR1, FBXW11, PPP1R15B, PPP1CB, CEP78, MAP1B, EDA, HES4, SHC2, CCDC13, ZCWPW2, MOB3B, IARS1, SDR39U1, FAAH, PUF60, LIG4, SH2D5,
IRAK2, MAP3K15, DERA, PPFIA4, LRGUK, NAP1L4, TCTN1, VPS4A, BAIAP2L1, PUS7, WARS1, OSBPL6, STX10, ACP2, NRROS, PRKD1, SVOP, CDH22, ZKSCAN8, ORMDL2, FGD1, MLLT10, C19orf33, MCM10, TRAJ25,
SMOC2, KIAA0586, TRIO, TMEM59, SEC61B, HYCC1, INHA, INO80, FREY1, SLC25A4, CEACAM19, ZBTB46, CNNM2, TRPM2, USP31, UBE2S, GTPBP1, ZNF572, KLRC4, CTSA, GEMIN7, HSPE1, DIPK1A, AMZ1, ZNF773,
FRRS1, ADGRL2, OSM, USP53, APOBEC3D, RAD17, TUBGCP6, OXSM, GATA2, SP7, EFHD1, GUCY1A2, SH2D4A, SNAPC3, HMGXB3, ACER2, ZNF786, MARCHF10, NT5C3B, GPR83, TMX3, PPIP5K2, TPM3, DLGAP5, RPS6KA5,
SCHIP1, ZER1, TTC13, MSH4, CRYBG3, SRGN, CRABP2, C19orf85, ZNF563, ZNF646, LETM2, ALKBH7, QPCTL, CLK2, TMTC2, PHYH, GZF1, ACVR1B, GEM, SLC25A26, OTUD1, TBC1D30, FCHSD1, NXT2, WSB1,
IL2RA, PRR4, RABL2B, MED24, SUDS3, PHF11, LEPROTL1, RGS7, ARMH3, HEXIM1, MARCHF9, TRIM3, KPNA2, FANCL, TSHZ3, DDR1, ARFGAP2, POLR2G, NDC80, XKRX, SLC7A6, IFNGR1, RHBDD2, E2F2, CARM1,
ADAP1, HOXA1, RIMS2, MAP4K2, FTL, FMN2, MERTK, LRRC8C, CACNA2D4, ASPH, PCDHGA6, PDE4D, BTBD1, CCDC121, COL17A1, INSYN1, HPF1, SLC15A4, BTAF1, PDZD7, TOMM22, PRKACA, VARS1, ZNF106, GPR148,
DAGLA, ROBO2, NUDT14, AP3D1, POLR2E, POT1, NEUROG2, COLGALT1, BCL3, KLHDC1, DEPDC1B, KCTD14, CYP4F3, CLOCK, FOXF2, SLC25A35, GRPEL1, XPR1, CEP131, DIP2B, BORCS6, RYBP, CCDC71, LRRC34, SLC35B4,
ZNF736, TAF5, MRPL9, MTSS1, KIAA0513, FAM120B, LRRC52, PGAP4, RHBDL1, SLC26A2, MROH8, GNAL, CFAP210, SCAP, ERMARD, CFAP144, SCCPDH, HACD3, LIMD1, CCR2, FN3KRP, SNX18, H2AC12, ST3GAL6, VSNL1,
PCNX4, DNAH17, QPRT, NRTN, SMC4, PROSER2, RAD54L2, DEPDC7, RPS21, TSC2, ZNF543, RILPL1, AFG2B, RABEP2, TSNAX, CRY1, PTGS2, TK1, NCAPG2, MMP21, NUDCD1, HOXA4, RAB5A, CCDC110, OMA1,
ARHGEF6, VPREB1, PXT1, JDP2, MTX3, ACADL, ARHGEF19, ADAM19, POLR2F, CA2, FRS2, DDX17, ARHGAP8, NEUROD6, COPG2, CSTF2, PRSS16, EFNA2, GOLGA5, TMEM150A, ANKRD6, STK17A, MEX3C, TOB2, SEPTIN9,
BEND3, GTF2H1, SKIC8, ZNF623, TLE6, DNAL1, SPATA7, DAND5, KCNA2, TTC33, GOPC, GLYR1, KLHL38, GID8, SPAG5, HELB, SH3GL1, KIRREL1, KLHL8, TMCO4, WASF1, MATCAP1, TUBB8, FOXP2, FLT4,
COG1, RP9, NFX1, TSG101, CAMK4, SBNO2, ORC1, DNAJC6, CDCA7, KCNH1, RNF180, ICE1, HRH2, GALT, MT-ND5, SLC36A4, HLCS, MAN2B1, CYP2U1, RPA1, BATF, SLC30A3, LTV1, GFM1, RMDN1,
SPATS2, BCDIN3D, MED27, RNF175, SCO2, CFAP46, RHBDD1, RANBP17, EPB41L5, MTERF3, GNE, GALM, ITK, ZC3H12C, HPSE, SOCS5, EFHB, HMG20A, SNX7, HSF5, LDAF1, PCYT1A, GTSE1, RASGRF1, BBS1,
KCNJ8, CENPL, RPS6KA4, ANKIB1, PPP1R2, SUMO2, ZNF747, SYT1, EMC8, PLPP5, PPEF1, CDC37, PAIP1, STAB1, THOC5, WDR31, TOX4, CHRDL1, CHURC1, PUM3, CPSF6, ST3GAL2, MUC15, HSP90AB1, ZNF160,
ZNF813, BRIX1, NAPA, ZNF775, GIMAP8, TP53BP2, PDPR, MMUT, APEX1, STRA6, SLC20A2, PAQR4, CCNE2, AANAT, CCR7, ELP2, VDAC2, CLCN3, MMAB, RAPGEF2, BSCL2, PEX11G, LARGE1, RRM2, CEBPD,
HS1BP3, NFE2L3, PDE7A, PPFIBP2, BASP1, TMEM265, HPCA, GJB3, OTOF, JTB, PDZD9, CSMD3, GSC, USB1, OARD1, STPG1, NALCN, GJA1, YIPF1, PHKA2, WDR48, TUBB, EYS, VPS45, CASP6,
UBR1, IFFO1, LYSMD3, DZIP1L, FOXL1, RORA, SORCS1, PLCL1, ACTB, COL16A1, KCNC3, TBCCD1, SAMD3, FBXO32, CD6, ITGA2, KCNB2, SMYD2, ZFYVE21, SLC38A3, ZBED6, QTRT1, LEO1, ESX1, LCT,
PFDN4, DIP2C, PI4KA, XPOT, HEATR3, USP1, P3H4, AMPH, PPP1R17, NEK5, FLOT2, TSEN15, TGFB2, RIPPLY2, SCNM1, ASPG, KIF1C, DTD2, MIDN, ZNF788P, ZFR, ACTR6, NKAIN2, WNK2, KLF13,
CNPPD1, KDSR, VPS37D, CCDC144NL, SEC61A2, GPBP1L1, PSME3, TGFB1I1, PIN4, ARHGAP45, RALY, RAB39A, FAAP24, PAK6, LRRC75A, ACY1, SLCO1A2, DENND3, FRMD5, IQCN, SOCS7, MYO1C, KHK, PANX2, DCLRE1A,
ZNF589, ZNF594, DHX40, LCMT1, H1-2, HGS, VGLL4, TMEM163, PRPF38A, MARCHF8, YOD1, UNC5A, TMEM62, CUEDC2, HOOK3, CDX2, GAS1, ARC, DLL3, DDRGK1, SIX1, ANKRD42, MYL12A, PLXNA4, RAP1GDS1,
CD3G, ELAC1, LITAF, APOBR, HSF2, LTO1, CERT1, NRN1L, LSG1, HECW2, USP2, EGR2, ATMIN, DNAJC5, INPPL1, XRCC6, CYP20A1, TDP1, PKM, SPATA17, ARFIP2, MARK2, RADX, GYG2, CCT6A,
AKAP10, ZACN, RETREG2, RAD54B, PITPNM3, DIXDC1, KLHDC10, RNASEH1, SEC11A, PRPF40A, GLRX5, MAN1B1, CHCT1, HNRNPA0, EMC3, TIMM8B, CERS5, MANBA, ZFX, MTCH2, CDK5RAP3, ARX, IPO11, REXO2, KLHL18,
FRY, TNKS, PPP2R5C, PPP6R3, RPL17, ARF6, STEAP3, SEPTIN2, ASB8, TNIP2, NRSN2, ADAT3, GRM4, YRDC, DEDD, KCNA3, SYS1-DBNDD2, APRT, SAMD4A, CLSTN3, FMN1, HOXD8, SRPX2, SYT3, PALS2,
FSIP2, SLCO2B1, ZNF35, MMP2, HRK, FASLG, GSKIP, CZIB, H2BC4, NGFR, TUBB2A, RCOR2, BLOC1S6, MIXL1, SCAND3, IFT27, PADI1, MYT1, MYSM1, CNKSR3, ZNF551, ZNF599, GPR171, SH3RF1, NKX2-3
